Organism: Homo sapiens
Source: Enrichr library DSigDB
Set type: genes related to a drug: targets, kinase assay hits, perturbation signatures and literature links
Resource: http://tanlab.ucdenver.edu/DSigDB/DSigDBv1.0/

Genes (107):
TNF, NPY2R, CFTR, CBR3, UBA2, PRNP, AKR7A2, MAPT, PLCG1, AKR1A1, PPP1CA, OPRD1, GSTO1, TERT, HMOX1, SENP8, GRK2, TNFRSF10B, SOD1, AKR1C2, AKR1C3, NR2F2, NCOA3, PAFAH1B2, PAFAH1B3,
DRD3, USP1, EPAS1, MDM2, DNMT1, AKR7A3, PLIN5, CASP9, PTGER2, DHRS7, NQO1, ATG4B, NR5A2, PPME1, PAFAH2, GAPDH, CASP3, JAK2, LYPLA1, ABHD5, PTPN5, PLK1, ITGAM, NPSR1, APP,
NCOR2, DRD2, SENP6, NOD1, CYP2C9, PPARG, NCOA2, VCP, OPRM1, PREPL, POLH, TDP1, COPS5, AKR1B1, AKR1B10, APAF1, IDH1, UBE2I, AKR1C1, APLNR, AKR1C4, NFE2L2, ITGB2, CBR1, MMP2,
PADI4, NCOA1, ATXN2, UCHL5, GALK1, CXCL8, PHOSPHO1, BLM, SMAD3, SAE1, NPY1R, VDR, POLI, SENP7, KLF5, S1PR4, MITF, TDP2, ADRB2, NOD2, HCRTR1, TNFSF10, TOP2A, P4HB, CYP2C19,
MDM4, ATAD5, S1PR1, LYPLA2, IL1B, CASP6, NR2E3

Gene set: 9,10-Phenanthrenequinone CTD 00000222
